Organism: Homo sapiens
Source: Harmonizome dataset HMDB Metabolites of Enzymes
Set type: metabolite
Association: protein-metabolite associations by manual literature curation
Measurement: association by literature curation

Genes (34):
APOA1, APOA4, APOA5, APOB, APOC3, APOE, CD36, CEL, CES1, CETP, CPT1A, CPT1B, CPT2, DGAT1, DGAT2, LIPA, LIPC, LIPE, LIPF, LIPG, LPL, MGLL, MOGAT1, MOGAT2, MOGAT3,
MTTP, P4HB, PLB1, PNLIP, PNLIPRP1, PNLIPRP2, PNPLA3, PNPLA4, SLC27A1

Gene set: TG(18:0/18:1(11Z)/20:3n6)
Link: http://www.hmdb.ca/metabolites/HMDB44926
